microRNA set: ZNF280D
Species: Homo sapiens
Database: miEAA, TransmiR Transcription factors precursor

microRNAs (16):
hsa-mir-12136, hsa-mir-4485, hsa-mir-4738, hsa-mir-4745, hsa-mir-4781, hsa-mir-5009, hsa-mir-5094, hsa-mir-5188, hsa-mir-548o-2, hsa-mir-611, hsa-mir-6758, hsa-mir-6797, hsa-mir-6806, hsa-mir-6817, hsa-mir-6834, hsa-mir-6873
